Phenotype: abnormal incus morphology
Species: Mus musculus
Database: Mouse Genome Informatics, Mammalian Phenotype annotations of single-gene genotypes
Description: any structural anomaly of the anvil-shaped, central bone of the three auditory ossicles which articulates with the head of the malleus anteromedially and the stapes inferomedially; its parts include: a body which articulates with the head of the malleus, and to which the superior ligament of the incus is attached (to the roof of the middle ear cavity); a long crus down to the lentiform process (lenticular process) which articulates with the stapes; and a short crus to which the posterior ligament of the incus is attached
Identifier: MP:0005106
Synonyms: abnormal incus bone morphology
Parent terms: is a abnormal middle ear ossicle morphology
Child terms with annotated genes: absent incus (6); small incus (4); abnormal incus short process morphology (6); abnormal incus long process morphology (3); abnormal incus lenticular process morphology (2); abnormal incus body morphology (2)

Genes whose perturbation gives this phenotype (17):
- Prrx1 (paired related homeobox 1): Prrx1<tm1Tex>/Prrx1<tm1Tex> PMID:7758948
- Fgfr1 (fibroblast growth factor receptor 1): Fgfr1<Hspy>/Fgfr1<+> PMID:15630379; Fgfr1<tm2Jrt>/Fgfr1<tm2Jrt> PMID:12514106; Fgfr1<Hspy>/Fgfr1<+> PMID:21479780
- Fgfr3 (fibroblast growth factor receptor 3): Fgfr3<tm1Llm>/Fgfr3<+> PMID:19073250
- Chd7 (chromodomain helicase DNA binding protein 7): Chd7<Edy>/Chd7<+> PMID:11919684; Chd7<Looper>/Chd7<+> PMID:24840056
- Dlx2 (distal-less homeobox 2): Dlx2<tm1Jlr>/Dlx2<tm1Jlr> PMID:7590232; Dlx2<tm1Jlr>/Dlx2<tm1Jlr> PMID:9187081
- Rara (retinoic acid receptor, alpha): Rara<tm1Ipc>/Rara<tm1Ipc> PMID:9376317
- Gdf6 (growth differentiation factor 6): Gdf6<tm1Kng>/Gdf6<tm1Kng> PMID:12606286
- Tbx1 (T-box 1): Tbx1<tm1Pa>/Tbx1<tm1Pa> PMID:15652707
- Six1 (sine oculis-related homeobox 1): Six1<tm1Kwk>/Six1<tm1Kwk> PMID:14695375
- Hoxa2 (homeobox A2): Hoxa2<tm1Ipc>/Hoxa2<tm1Ipc> PMID:16221728; Hoxa2<tm1Grid>/Hoxa2<tm1Grid> PMID:15861402
- Nog (noggin): Nog<tm1Amc>/Nog<tm1Amc> PMID:18096605
- Kl (klotho): Kl<ecalc1>/Kl<ecalc1> PMID:25860694
- Gata3 (GATA binding protein 3): Gata3<tm1Gsv>/Gata3<tm1Gsv> PMID:34383890
- Otx2 (orthodenticle homeobox 2): Otx2<tm1Sia>/Otx2<+> PMID:7590242
- Tfap2a (transcription factor AP-2, alpha): Tfap2a<Mhdador>/Tfap2a<+> PMID:15181535
- Eya1 (EYA transcriptional coactivator and phosphatase 1): Eya1<tm1Rilm>/Eya1<tm1Rilm> PMID:10471511
- Emx2 (empty spiracles homeobox 2): Emx2<Pdo>/Emx2<+> PMID:20057387

Further genes annotated to more specific terms (8):
Ece1 Ednra Foxc2 Foxi3 Lpy Pou3f3 Scube3 Tnfrsf11b
